Disease: spina bifida
Species: Homo sapiens
Database: Rat Genome Database disease ontology annotations
Description: A neural tube defect that is characterized by incomplete closing of the spine and membranes around the spinal cord during early development.
Identifier: DOID:0080016
Synonyms: cleft spine; open spine; rachischises; rachischisis; schistorrhachis; Spina Bifidas
Parent terms: is a neural tube defect
Child terms with annotated genes: myelomeningocele (11); spina bifida occulta (13); meningocele (6); Spina Bifida Cystica (5)
Evidence codes: EXP inferred from experiment; IAGP association of genotype and phenotype; IDA direct assay; IEP expression pattern; ISO sequence orthology; ISS sequence or structural similarity

Genes annotated directly (40):
- APEX1 (apurinic/apyrimidinic endodeoxyribonuclease 1): susceptibility, IAGP PMID:15887293
- BMP2 (bone morphogenetic protein 2): IAGP from ClinVar PMID:25741868
- BTD (biotinidase): IAGP from ClinVar PMID:10206677
- CARM1 (coactivator associated arginine methyltransferase 1): IAGP from ClinVar PMID:25741868
- CCL2 (C-C motif chemokine ligand 2): EXP from CTD PMID:16596675
- CFL1 (cofilin 1): EXP from CTD PMID:17352815
- CHKA (choline kinase alpha): EXP from CTD PMID:17184542
- CREBBP (CREB binding lysine acetyltransferase): IAGP from ClinVar PMID:25741868
- CYP26A1 (cytochrome P450 family 26 subfamily A member 1): ISO PMID:11953746
- FGFR2 (fibroblast growth factor receptor 2): EXP from CTD PMID:9605588
- FKBP8 (FKBP prolyl isomerase 8): ISS from MouseDO
- FOXP1 (forkhead box P1): IAGP from ClinVar PMID:28492532
- GLI1 (GLI family zinc finger 1): IEP PMID:26446020
- GLI2 (GLI family zinc finger 2): IDA PMID:26446020
- GNB2 (G protein subunit beta 2): IAGP from ClinVar PMID:25741868
- HAAO (3-hydroxyanthranilate 3,4-dioxygenase): IAGP from ClinVar PMID:25741868
- HDAC2 (histone deacetylase 2): IAGP from ClinVar PMID:11302704
- KIF1A (kinesin family member 1A): IAGP from ClinVar PMID:25741868
- MTHFD1 (methylenetetrahydrofolate dehydrogenase, cyclohydrolase and formyltetrahydrofolate synthetase 1): IAGP PMID:9611072
- MTHFR (methylenetetrahydrofolate reductase): EXP from CTD PMID:27713094 | severity, IAGP PMID:12797455 | susceptibility, IAGP PMID:10791559
- MTR (5-methyltetrahydrofolate-homocysteine methyltransferase): IAGP PMID:12375236
- MTRR (5-methyltetrahydrofolate-homocysteine methyltransferase reductase): IAGP PMID:12375236 | susceptibility, IAGP PMID:12590188
- NADSYN1 (NAD synthetase 1): IAGP from ClinVar PMID:25741868
- NKX2-8 (NK2 homeobox 8): ISO from OMIA PMID:1641930
- OGT (O-linked N-acetylglucosamine (GlcNAc) transferase): IAGP from ClinVar PMID:25741868
- PAX3 (paired box 3): EXP from CTD PMID:12854658
- PCMT1 (protein-L-isoaspartate (D-aspartate) O-methyltransferase): EXP from CTD PMID:16256389
- PCYT1A (phosphate cytidylyltransferase 1A, choline): EXP from CTD PMID:17184542
- PDGFRA (platelet derived growth factor receptor alpha): EXP from CTD PMID:11023856
- PON1 (paraoxonase 1): EXP from CTD PMID:21031563
- PTCH1 (patched 1): IEP PMID:26446020
- PTPN11 (protein tyrosine phosphatase non-receptor type 11): IAGP from ClinVar PMID:11992261
- RNF2 (ring finger protein 2): ISO PMID:20515739
- SCN1A (sodium voltage-gated channel alpha subunit 1): IAGP from ClinVar PMID:14738421
- SCN2A (sodium voltage-gated channel alpha subunit 2): IAGP from ClinVar PMID:25741868
- SLC25A1 (solute carrier family 25 member 1): IAGP from ClinVar PMID:23393310
- SUZ12 (SUZ12 polycomb repressive complex 2 subunit): ISO PMID:20515739
- TXN2 (thioredoxin 2): EXP from CTD PMID:19165900
- VANGL2 (VANGL planar cell polarity protein 2): EXP from CTD PMID:21404367
- ZNF469 (zinc finger protein 469): IAGP from ClinVar PMID:25741868

Shown not to apply (1):
- MTHFR : no association, IAGP PMID:15022402

Further genes annotated to more specific terms (32):
- ACTL6A (actin like 6A)
- ACTL6B (actin like 6B)
- ALDH1A2 (aldehyde dehydrogenase 1 family member A2)
- APAF1 (apoptotic peptidase activating factor 1)
- BRAF (B-Raf proto-oncogene, serine/threonine kinase)
- CAMTA1 (calmodulin binding transcription activator 1)
- CDX2 (caudal type homeobox 2)
- CHCHD10 (coiled-coil-helix-coiled-coil-helix domain containing 10)
- CHRNA7 (cholinergic receptor nicotinic alpha 7 subunit)
- DLC1 (DLC1 Rho GTPase activating protein)
- EFEMP1 (EGF-like fibulin extracellular matrix protein 1)
- GFAP (glial fibrillary acidic protein)
- HECW2 (HECT, C2 and WW domain containing E3 ubiquitin protein ligase 2)
- ITGB1 (integrin subunit beta 1)
- LEO1 (LEO1 component of Paf1/RNA polymerase II complex)
- MED13L (mediator complex subunit 13L)
- MYO15A (myosin XVA)
- NOTCH3 (notch receptor 3)
- PCSK5 (proprotein convertase subtilisin/kexin type 5)
- PDE6A (phosphodiesterase 6A)
- PIK3R1 (phosphoinositide-3-kinase regulatory subunit 1)
- RUNX1 (RUNX family transcription factor 1)
- RYR1 (ryanodine receptor 1)
- SLC2A1 (solute carrier family 2 member 1)
- SLC6A3 (solute carrier family 6 member 3)
- SOD1 (superoxide dismutase 1)
- SOD2 (superoxide dismutase 2)
- TUBA1A (tubulin alpha 1a)
- UBR5 (ubiquitin protein ligase E3 component n-recognin 5)
- VANGL1 (VANGL planar cell polarity protein 1)
- WBP11 (WW domain binding protein 11)
- ZBTB16 (zinc finger and BTB domain containing 16)
